# ventral ganglion (post)

Organism: Caenorhabditis elegans
Source: WormBase anatomy annotations
Further genes annotated only to more specific terms: 1804

ventral ganglion, posterior part.

Genes expressed here (1):
- let-70 (Ubiquitin-conjugating enzyme E2 2): WBPaper00002501

Identifier: WBbt:0005264
Parent terms: is a ventral ganglion
Child terms with annotated genes: AVKR (339); AVKL (646); AIYR (507); AIYL (506); AIMR (356); AIML (497); RIS (849)
